ZNF84 (zinc finger protein 84)
Homo sapiens, ChIP-Atlas target genes

Method: ChIP-seq peaks within 1 kb of the transcription start site, averaged over public experiments; at most 1,000 genes are listed

Genes ranked by mean peak score (511):
WDR74, DNAJB4, SIRT4, FAM53C, CDC25C, C12orf57, MTRNR2L2, PPP1R13L, POLR1G, HYAL2, ANKRD13A, PDXDC1, CDIPT, BZW2, ANKMY2, STK35, POLDIP3, MTRNR2L8, HDAC2, LRPPRC, FUS, CENPN, FLCN, POC1B-GALNT4, NDUFB1,
CPSF2, ATF7-NPFF, ATF7, FKBP3, TMEM260, EED, RPN2, MROH8, FBXO33, PRKCI, WASF2, ADARB1, SS18, PIK3R3, UROS, BCCIP, DDAH2, BCL6, EIF3B, PPM1L, POLG, TARDBP, RHBDD3, EWSR1, TAF15,
IFT52, COMMD6, TTI2, DOHH, ATP8A1, POLR2J3, TCP11L2, MYO9B, HAUS8, CENPE, MYL12A, LZTR1, NR6A1, SMC3, CDON, ATG101, PMVK, SELENOW, ZNF219, ZNF687, LSR, UQCRH, LRRC41, PRMT1, RGPD2,
RGPD1, OGA, PTCD3, PRPF40A, POLR1A, ARL6IP6, ALDH4A1, UTP18, MBTD1, NOL8, CENPP, PARK7, OXR1, CUL7, NUP214, FLOT2, PSIP1, ZNF425, ZNF398, QRICH1, CLDN23, ATG16L2, H2BC11, H2AC11, OPLAH,
SASH1, H2BC5, B3GALT4, NPAS4, SCRIB, ANO10, TPBG, TADA3, ARPC4-TTLL3, ARPC4, PHRF1, SRSF7, SPATC1L, HEXIM1, UBE2B, MRPL40, HIRA, H4C3, CDKL3, DNAAF3, RPL22, EXD1, CHP1, ULK4, USP15,
TOX4, RAB2B, H1-2, GSTO2, FRAT1, HTR5A, EIF1, GAGE2C, GAGE2B, GAGE2A, SYCE2, RNF103-CHMP3, RMND5A, CEP63, ANAPC13, MRPS23, H4C8, PPP2R5B, INAFM2, UFD1, CDC45, UQCRC2, NXF1, C21orf91, CDK16,
CD164, PYGO2, LOC101928120, SCAMP3, DNAJC9, MIA2, IQCH, DVL2, AAGAB, ETFBKMT, SUCO, SLC35E2B, GCDH, CNOT10, PHF5A, ACO2, SLC35A2, CDCA7L, PKNOX1, MRPS11, MRPL46, PPP5D1P, CALM3, ZC3H10, CUL2,
PNN, ZFAND3, GNB2, NECTIN3, PRDM10, COPS4, ZBTB4, PUS10, POLR2A, PEX13, USP17L5, USP17L30, USP17L29, USP17L28, USP17L27, USP17L26, USP17L25, USP17L24, RNF187, PPIL2, NOCT, RNASEK, H1-4, TAF6, CNPY4,
SLC35E2A, PKD1, WRAP53, TP53, ASH1L, C19orf53, C6orf47, BZW1, LSG1, CHMP3, RAD23A, SNAP29, PI4KA, ADGRL1, RWDD1, ISG20, CHMP2A, UBE3C, PCNX3, MAP3K11, THAP7, TMEM167B, WASF1, KDSR, GRIPAP1,
CDC40, HMGA1, TOP3B, RTL10, GNB1L, SNX15, DNMT1, SCP2, SYVN1, SREK1IP1, CWC27, NDUFB2, KLF9, GON4L, GET3, PRKDC, MCM4, PDF, AFF1, RGL2, PKIA, CD320, NAT10, POFUT4, MTRNR2L10,
PIF1, CCNB3, H4C4, MLEC, FAN1, RPS12, H4C2, TSPOAP1, BRAT1, AP3S1, TMEM191B, EDC4, PIKFYVE, P2RX6, POLR1B, SPATA24, MGRN1, MYLIP, GHDC, SIDT2, GALM, TRUB2, COQ4, WBP4, P2RX5,
ELF1, ATR, MTRNR2L9, PPOX, DUT, DUS4L-BCAP29, DUS4L, COG5, GINS3, POC1A, DCP1B, CCDC90B, ASAH1, SYNRG, LSM5, CDCA7, MRPL53, TOR1A, ITPRIP, ACP6, SRSF6, CENPM, KMT2D, NOTCH2NLA, FBRS,
CSNK2A1, H2BC12, H2AC12, CRKL, MORN2, DHX57, GGA1, MVP, TFDP1, MOCS3, MEIS1, KLHDC10, DPM1, MTRFR, SUMF2, MTF2, INO80C, PSD, B3GALNT2, DGCR8, PRAME, NBPF1, MBLAC1, CCT5, CCDC59,
ATPSCKMT, VPS41, RAVER1, FSCN1, DTX2, ACTN4, PDIA3, ITGB3BP, FAM156A, EFCAB7, NFATC4, ZNF74, SLTM, H4C12, SRSF10, PDE4A, TMEM35B, RALGDS, LUC7L, DBP, C5orf24, PRMT2, PRR19, PAFAH1B3, NBPF12,
GLUL, FBXW2, SNF8, SELENOH, PRR3, POMZP3, MOV10, DYNLT2B, PTCD2, MRPS27, MAT2A, EXOSC6, STMP1, MED15, DDX19B, AARS1, SOD1, MNT, VARS2, PRKRIP1, POLR2J2, MAPK1, CFAP298-TCP10L, CFAP298, FMC1-LUC7L2,
FMC1, DDIT4, SAV1, MRTO4, H2BC21, H2AC21, H2AC20, EMC1, BAG6, YARS1, S100PBP, MVK, PRDX1, H4C15, H4C14, SRCAP, LOC730183, POLD1, LATS1, LARP4, H4C5, EIF2D, SDF2L1, H4C11, DONSON,
COMMD4, YWHAZ, POU2F1, HACL1, BTD, SNAPC5, RSRP1, RPL19, RIOK2, DDX59, DCAF10, RBBP5, P4HA1, OASL, STX16, PSMG1, AHCTF1, TSEN15, PBLD, KDM7A, HNRNPH3, DSTYK, CSKMT, C11orf98, DHPS,
BCAP29, ABHD16A, STAM2, PDCL, MKLN1, WDR1, SCAMP1, CAP1, PPP6R3, TMEM242, SRSF3, SPATA17, PPP1R8, MTR, GPATCH2, SLC35B1, RPSA, HERC1, CAPNS1, TSFM, TAF10, STXBP3, SH3BGRL3, NRAS, EPC1,
NAGK, DNAJB14, RPS3A, TXLNA, FAM168B, CETN3, RPL12, LRSAM1, IPO9, HADHB, HADHA, FKBPL, KLHL20, DAZAP2, CASC3, TRMO, SP3, WASHC2C, POR, GTF2IRD2, PUM3, MSH4, MPV17, GBA1, RPS26,
PWWP2A, VPS33A, HLCS, URGCP, UBE2D4, LUC7L2, CDK12, C2orf42, VPS28, NUFIP2, NDUFS7, TATDN3, NSL1, KANSL1, AGO3, SART1, MRPL21, IGHMBP2, MIA3, CRCP, UCKL1, DYNLT2, ERMARD, SRSF4, BROX,
AIDA, WDR47, AP3S2, SKP1, GPN2, NELFB, AKAP8, ZNF688, RWDD2A, PGM3, STX4
